Gene list: NCIH747
Species: Homo sapiens
Database: Harmonizome dataset CCLE Cell Line Gene CNV Profiles
Description: disease: colorectal adenocarcinoma (Cell Line Ontology, CLO_0008114)
Set type: cell line
Association: gene-cell line associations by copy number variation of gene across cell lines
Measurement: copy number variation by microarray

High copy number (913):
AVPR2, ARHGAP4, RYR2, COQ6, IGF2-AS, INS, TH, INS-IGF2, MIR483, IGF2, MIR4686, SOAT1, RASA4CP, SPDYE1, VPS41, CFAP144P1, GLIS3, STARD3NL, AOAH-IT1, MIR1200, AOAH, HERPUD2, AMPH, NEUROD6, AXDND1,
ADCYAP1R1, AQP1, GHRHR, TAF9B, MIR548M, TENT5D, ANLN, MATCAP2, EEPD1, LINC00957, POLM, POLD2, MIR4649, AEBP1, PGAM2, YKT6, GCK, DBNL, MYL7, GARS1, LOC401320, GGCT, MPLKIP, NOD1, DKFZP586I1420,
POU6F2-AS1, LOC646999, YAE1, RALA, CDK13, LINC00265, LOC100506895, GPR141, EPDR1, SFRP4, NME8, STK17A, MIR3943, PSMA2, C7orf25, MRPL32, TBX22, DPY19L2P1, PURB, OGDH, MIR4657, SNHG15, SNORA9, INMT, CRHR2,
SEPTIN7, MYO1G, SNORA5B, SNORA5A, SNORA5C, PPP1R17, DDX56, TMED4, NPC1L1, COA1, CAMK2B, MIR550B1, MIR550A1, FKBP14, MTURN, PRR15, PLEKHA8, ZNRF2, SCRN1, INMT-MINDY4, MINDY4, CYSLTR1, GPR174, MIR4328, ITM2A,
LPAR4, RTL3, P2RY10, PGK1, ITPRID1, TRIL, LOC100506497, LOC401324, DPY19L1, WIPF3, MIR550B2, ZNRF2P1, MIR550A2, LINC00997, NPSR1-AS1, LSM5, NPSR1, LOC100130673, AVL9, BLVRA, MRPS24, URGCP-MRPS24, URGCP, CPVL, ELMO1,
PGAM4, MAGT1, ATP7A, COX7B, UBE2D4, POLR2J4, JAZF1-AS1, NACAD, FASTKD4, PPIA, H2AZ2, GLI3, RAMP3, ZMIZ2, DPY19L1P1, TGIF2LX, INHBA-AS1, INHBA, TBX20, RNY5, SEPTIN7P2, ADCY1, IGFBP1, IGFBP3, NT5C3A,
RP9P, ATRX, KBTBD2, HOXA2, HOTAIRM1, HOXA1, CCM2, PDE1C, CDC14C, TAX1BP1, NUDCD3, CREB5, JAZF1, CHN2, TUSC7, LINC02902, LEPR, MIR148A, NPY, OSBPL3, GSDME, PALS2, LINC00525, MAGEE1, SNX10,
RP9, CBX3, KIAA0087, LINC02860, HNRNPA2B1, NFE2L3, LOC441204, CPXCR1, SKAP2, NUP42, HECW1, PKD1L1-AS1, BMPER, VWC2, HOXA13, HOXA11, HOTTIP, HOXA11-AS, HOXA5, HOXA7, HOXA6, HOXA10-HOXA9, HOXA4, HOXA10-AS, HOXA10,
HOXA-AS3, MIR196B, HOXA9, HOXA3, FAM221A, CCDC126, CLK2P1, FGF16, TRA2A, RPS2P32, MALSU1, GPNMB, IGF2BP3, DOCK11, ZCCHC12, OR5AC2, OR5H1, OR5H14, OR5H15, GABRR3, CYCS, NPVF, SPMIP4, ARL6, OR5H6,
LOC100506178, IL6, TOMM7, TNS3, SNORD93, HMGN5, BRWD3, SH3BGRL, SNORD96B, MIR3978, NXT2, GUCY2F, FAM133A, NAP1L3, RLIM, HYCC1, MAGEE2, TTC3P1, DPY19L2P3, ZNRF2P2, MIR550A3, TRPC5OS, TRPC5, SUN3, HUS1,
C7orf57, FKBP9, OR5K1, GPR15, CLDND1, OR5K2, CPOX, EVX1, ST3GAL6-AS1, HIBADH, ZPBP, SPMIP7, IL13RA1, LONRF3, WDR44, MIR1277, RIOX2, UPP1, CRYBG3, PCNP, TRMT10C, OR5K4, OR5K3, PBDC1, OR5H2,
MIR1911, MIR1298, LOC646762, TMEM164, CAPN6, KCNE5, CRIPTO3, PSMD10, DCX, NAP1L6P, NAP1L2, CDX4, MIR198, FSTL1, MIR374C, MIR374A, MIR545, ZCCHC13, MIR421, MIR374B, XIST, PKD1L1, LINC00882, ALG13, IGSF11-AS1,
CCDC54, ZBTB11-AS1, KLHL7, RPS26P11, ZBTB11, RPL24, LRRC58, NR1I2, GSK3B, ST3GAL6, GPR156, B4GALT4, UPK1B, KLHL4, PABPC1L2B, FIGNL1, IKZF1, NKRF, SEPTIN6, ACSL4, PDCL3P4, LNP1, KLHL7-DT, CEP97, NXPE3,
MIR1264, MIR1912, MIR764, SNORA35, MIR4329, AMOT, RTL9, COL4A6, ATG4A, CHRDL1, TSC22D3, VSIG1, PABPC1L2A, MAP2K4P1, CDC50CP, COL8A1, BBS9, LOC100130849, SLC16A2, JPX, TEX55, RPS6KA6, CD86, NFKBIZ, LOC152225,
CFAP91, COX17, POPDC2, PLA1A, ARHGAP31, ADPRH, TMEM39A, POGLUT1, TIMMDC1, CD80, ABCA13, DDC-AS1, DCBLD2, TOMM70, DDC, STEEP1, UBE2A, SLC25A5, SLC25A5-AS1, MIR766, PGRMC1, ARB2BP, IMPG2, SENP7, STK31,
CASR, NALF2, MIR448, RTL5, FLJ44635, ERCC6L, PIN4, TEX13A, NDUFB4, RABL3, HGD, AMMECR1, MID2, SERTM2, IRS4, GTF2E1, NEXMIF, FTX, POLQ, POM121L12, ABCB7, HCLS1, ZDHHC15, CHM, ILDR1,
DTX3L, CYLC1, POU3F4, MIX23, WDR5B, FAM162A, CSTA, ZPLD1, PARP14, PARP15, MIR3921, TARP, ALCAM, MIR4796, NIT2, RNF113A, NDUFA1, UPF3B, RPL39, SNORA69, SOWAHD, KIAA1210, CUL4B, TMEM45A, SLC6A14,
CT83, SLC49A4, LOC100129550, PJA1, KLHL13, RPS4X, GTPBP8, LHFPL1, TEX13B, TBC1D23, TSIX, CDCA7L, MIR570, SLC15A2, EAF2, ARGFX, STXBP5L, STEAP1B, MIR384, SEC22A, HDX, LSAMP, PARP9, KPNA1, PDIA5,
DUBR, ABI3BP, CXCR3, GCNA, OGT, INGX, CBLB, MIR3147, SDHAP2, HSPBAP1, GAP43, GUSBP10, ZNF479, PHKA1, CITED1, HACD2, TMEM255A, MLLT10P1, NKAPP1, ZBTB33, ATP1B4, RHOXF1, MYLK-AS1, TAF7L, TIMM8A,
CENPI, DRP2, ADCY5, RAB9B, CT47A11, CT47A10, GLUD2, CT47A7, CT47A4, CT47A2, CT47A1, CT47A9, CT47A8, CT47A12, CT47A3, CT47B1, CT47A5, CT47A6, MCTS1, C1GALT1C1, LOC643486, GRB10, MIR4446, SIDT1, SPICE1,
AGTR2, CFAP44-AS1, CFAP44, RMP64, SUGCT, SLC25A43, CIP2A, RAPGEF5, TEX11, P2RY4, AWAT1, SEMA5B, GDPD2, PDZD11, DLG3, NLGN3, MED12, SNX12, CXorf65, IL2RG, FOXO4, COBL, NECTIN3, NECTIN3-AS1, PWWP3B,
NR3C2, PAK3, PRPS1, PLS3, CMSS1, FILIP1L, IQCB1, GOLGB1, FBXO40, PLCXD2, ZBED2, RETNLB, TRAT1, HHLA2, MYH15, CD96, LINC00891, LOC100132741, GJB1, ITGB1BP2, ZMYM3, NONO, TAF1, MIR567, C3orf52,
GCSAM, ZNF716, DKFZp434L192, LINC00635, MYLK, HDAC8, DRD3, ZNF80, QTRT2, GLA, HNRNPH2, GPRASP2, GPRASP3, ARMCX5, TMSB15A, ARMCX5-GPRASP2, NXF4, GPRASP1, PLP1, LAMP2, ZCCHC18, LOC286437, IFT57, CSTF2, RPA4,
TAGLN3, NAA50, TMPRSS7, ABHD10, USF3, PCDH11X, SLC9C1, KIF4A, RAB41, ARR3, EFNB1, PHLDB2, NHSL2, CD200R1L, CD200R1, CCDC14, ROPN1, CLDN2, RIPPLY1, LINC01205, DPPA4, RADX, CHIC1, COL4A5, LINC00879,
SLC35A5, RTL4, UMPS, ATP6V1A, MIR5002, DZIP3, GUCA1C, FRG1BP, BTLA, LINC00636, LOC650226, CD200, MIR568, NKAP, TIGIT, MIR3134, MIR1468, ZDHHC23, NXF5, RPL36A, RPL36A-HNRNPH2, TCEAL2, ARMCX1, ARMCX4, ARMCX6,
ZMAT1, BTK, LINC00630, RAB40AL, TCEAL6, BEX5, BEX1, BOC, CCDC191, GLRA4, TMEM31, FRMD8P1, ZC3H12B, LAS1L, CD47, ESX1, FAM199X, SRPX2, TNMD, SYTL4, NOX1, NCOR1P1, SLC7A3, MUC13, CCDC80,
PABPC5, LINC00488, C3orf85, DPPA2, SERPINA7, NRK, RNF128, BBX, YIPF6, DACH2, ATG3, ZBTB20-AS1, ZNF711, NUP210P1, AMER1, ASB12, EDA2R, DGAT2L6, OTUD6A, MIR676, AWAT2, PHKG1, FAM86JP, ALG1L1P, SUMF2,
ARMCX3, NXF3, ARMCX2, TCEAL1, MORF4L2-AS1, MORF4L2, TCEAL4, TCEAL3, GRAMD1C, MIR548AN, TSPAN6, C3orf22, TXNRD3, CHST13, UROC1, ZXDC, CFAP100, MIR663A, MIR663AHG, STARD8, TBC1D8B, HTR2C, RBM41, ITGB5, POF1B,
ACKR4, KLF15, NPHP3, UBA5, UBE2DNL, NPHP3-AS1, MTMR8, ACAD11, AR, NPHP3-ACAD11, ALDH1L1-AS1, ALDH1L1, SLC41A3, CHCHD2, NUPR2, KALRN, TLDC2, SAMHD1, EPHA6, SNORA15, CCT6A, NIPSNAP2, PSPH, SEPTIN14, MIR548I1,
ZNF713, MRPS17, AKAP14, ARHGEF9, HEPH, ZC4H2, NANP, PCDH19, ALDH1L1-AS2, FAM182B, OPHN1, RBMXL3, LUZP4, TOPBP1, CDV3, DNAAF6, NUP62CL, BFSP2, DNAJC13, MIR5092, ACP3, HEG1, SLC12A8, APOOL, RAB7A,
CHCHD6, POU6F2, OSBPL11, EDA, FKBP9P1, SLC25A53, BEX4, BEX3, TCEAL9, TCEAL7, BEX2, PLXNA1, MIR223, PODXL2, ABTB1, TPRA1, MCM2, MUC20, LMCD1, MAFB, ZNF337, TF, IGSF11, LOC653712, ZNF148,
SEC61A1, LOC90246, SATL1, CFAP92, ACAD9, GP9, RAB43, EFCC1, CNBP, SNX4, XRCC6P5, IGBP1, MROH8, ROPN1B, SPIN4, LINC01446, TCEAL8, TCEAL5, HPVC1, MGLL, NSUN3, RHO, H1-8, EFCAB12, MBD4,
IFT122, TRH, TMCC1-DT, EMBP1, NINL, DHFR2, DNAJB8, GATA2, DNAJB8-AS1, SRPRB, IL13RA2, LRCH2, LOC339568, RBL1, UPRT, DSN1, RUVBL1, H1-10-AS1, HMCES, H1-10, COPG1, ISY1, ISY1-RAB43, RPN1, LINC01565,
VSIG4, STX19, ARL13B, XKRX, RAB40A, KBTBD12, SACK1D, SNORA7B, RPL32P3, PPP1R16B, RAB5IF, SLA2, TGIF2-RAB5IF, TGIF2, MYL9, EEFSEC, NDRG3, PLXND1, IL1RAPL2, SLC32A1, ACTR5, MTCL2, SRC, C3orf36, LOC100287792,
MORC1, RAB6B, DHX35, ARHGAP36, BPIFA2, TRMT2B, LOC642236, RAP2C, STK26, TMCC1, ARHGAP40, BPIFA3, BPIFB6, BPIFB2, BPIFA1, RPN2, MANBAL, GHRH, BPIFA4P, ADIG, DNMT3B, LINC00489, VSTM2L, AMOTL2, MAPRE1,
KY, LPIN3, EMILIN3, SLCO2A1, ANAPC13, MIR4788, PLCG1, CEP63, BPIFB3, BPIFB4, LINC01278, VOPP1, LOC100129520, BLCAP, NNAT, ARL13A, MSN, MIR4755, TFG, TMEM35A, PRPS1L1, SNX13, FRMD7, OCRL, APLN,
BPIFB1, CDK5RAP1, TTI1, CTNNBL1, SP4, LANCL2, RYK, ZNF341, TMEM196, EIF2S2, RPL23P8, SP8, CHMP4B

Low copy number (740):
TUBA3C, CHDH, TGFBR2, PTCHD4, GATA6, COPS2, USP14, THOC1, CTAGE1, TNFRSF19, TYMS, TYMSOS, CLUL1, YES1, MICU2, ZDHHC20, MRPL57, SKA3, SAP18, CETN1, CXADRP3, CYP4F35P, ANKRD20A5P, NAPG, VAPA,
MIR4526, CEP76, AFG3L2, CIDEA, TUBB6, PSMG2, PTPN2, SPIRE1, CHMP1B, TXNDC2, TWSG1, RALBP1, PPP4R1, NDUFV2, LRRC30, RAB12, MIPEP, MC2R, ZNF519, MC5R, CABYR, LINC00327, BASP1P1, MIR320C2, TTC39C,
SACS, MPPE1, HRH4, IMPACT, OSBPL1A, CEP192, MIR4741, RBBP8, LINC00470, ADCYAP1, NDC80, CBX3P2, SMCHD1, COLEC12, GADL1, CAND2, ZNRF3, ITPK1, KIT, TATDN2, SS18, PSMA8, LINC00424, IL17D, MIR4499,
EEF1AKMT1, XPO4, RMC1, NPC1, ANKRD29, LOC100192426, POTEC, MIR3156-2, MIR5190, LDLRAD4-AS1, PRELID3A, SEH1L, LINC00668, MIMS1, JRK, RNU6-67P, ANKRD12, GALNT15, LINC00526, DLGAP1-AS3, DLGAP1-AS1, METTL4, LOC644669, TTLL5, ADORA2A-AS1,
ECPAS, SGCG, AQP4, TGIF1, PCAT18, FGF9, RIOK3, RAB31, ROCK1P1, APCDD1, PIEZO2, GNAL, GSTM2, MIR3976, TMEM200C, MIR4317, MTCL1, ARHGAP28, RNMT, B4GALT6, SLC25A52, TRAPPC8, RNF125, RNF138, ZNF271P,
ZNF24, ZNF396, INO80C, MIR302F, DSC2, DSC1, MYL12A, AKAIN1, ZBTB14, LOC727896, LPIN2, MYOM1, MIR3975, MIR187, C18ORF21, DSC3, LAMA3, AGBL4, TAF4B, GALNT1, TTR, LOC100652770, MEP1B, WBP11P1, DSG1,
DSG3, KLHL14, DTNA, AQP4-AS1, SLC39A6, ELP2, MAPRE2, PIK3C3, NOL4, GJB6, DLGAP1-AS5, LINC00667, MYL12B, EPB41L3, MIR3976HG, EYS, ZXDB, REXO6P, TPGS2, MIR4318, KC6, ASXL3, ANKRD30B, DSG2, LOC729950,
EMILIN2, CRYL1, MIR5583-1, MIR5583-2, SYT4, DSG4, GJB2, SPIN2A, PSTPIP2, SLC14A1, PAGE3, MAGEH1, MIR4536-1, USP51, PAGE5, PAGE2, VCF2, LATS2, CBLL2, MBTPS2, SMPX, YY2, PHEX-AS1, KLHL34, CNKSR2,
PDHA1, MAP7D2, MIR23C, EIF1AX, RPS6KA3, SCARNA9L, ATXN2, FANCB, MOSPD2, HAUS1, ZNF397, ZSCAN30, CABLES1, TPTE2, ENOSF1, PHKA2, PHKA2-AS1, ZXDA, ARK2N, MIR4319, KCTD1, EPG5, IFT88, KIAA1328, FOXR2,
UBQLN2, PAGE2B, ALAS2, HDHD2, LAMA1, SCAP, PRDX4, PHEX, SMS, LOC729609, KLHL15, SAT1, ZFX-AS1, ZFX, SUPT20HL1, SUPT20HL2, EIF2S3, CXorf58, ATP5F1A, LOC100131655, SNORD58C, SNORD58B, SNORD58A, MIR1539, RPL17,
C18orf32, RPL17-C18orf32, GEMIN8, ATXN3L, GS1-600G8.3, FAM9C, LINC01203, TXLNG, RBBP7, SCML1, BEND2, RS1, CDKL5, ZMYM5, LINC00421, GJA3, CDH2, ACAA2, SCARNA17, PSG5, ZNF236, SPIN2B, SIGLEC15, RRAGB, KLF8,
MTRNR2L10, MAGED2, RIBC1, SNORA11, MIR98, SMC1A, HSD17B10, MIRLET7F2, PFKFB1, TRO, HUWE1, WNK3, FAM120C, ITIH6, FGD1, GNL3L, TSR2, ELOA3BP, ELOA3DP, ELOA3P, ELOA2, IER3IP1, MIR4743, RBM10, NDUFB11,
UBA1, INE1, CDK16, USP11, PTCHD1, DDX53, LINC00908, BCLAF3, APOO, CCDC178, C18orf54, STARD6, INE2, ZRSR2, CA5B, TBC1D26, CDRT15P2, TLR7, TMSB4X, MIR4744, RAB9A, TRAPPC2, EGFL6, S100G, MIR548AX,
ZMYM2, LHFPL3, MAGEB6, ARX, SCARNA23, CHST9, FAAH2, CNDP1, ZNF407-AS1, CNDP2, PTGR3, TSHZ1, SLC66A2, HSBP1L1, TXNL4A, SLC35D4, HCCS, MSL3, MDGA2, UQCRBP1, SPIN3, APEX2, TSPYL2, GPR173, SSX3,
SSX5, C18orf61, GALR1, ZBTB7C, LINC01545, RGN, SNORA11C, ARAF, JADE3, CFP, ELK1, SMIM21, MC4R, SNORA37, POLI, NARS1, FECH, ZNF521, BOD1L2, GLRA2, ST8SIA3, BMX, CA5BP1, AP1S2, LIPG,
SMAD7, DYNAP, TCEANC, OFD1, GSTTP2, RNU6-52P, MIR3591, MIR122, SYAP1, MIR4768, RAI2, TXNL1, SCML2, VENTXP1, PPEF1, MAGEB18, PPP4R3C, ARK2C, DIPK1C, PMAIP1, CCDC68, RAB27B, SALL3, AMELX, XAGE3,
SSX8P, XAGE5, SPANXN5, SSX7, GSPT2, MAGED1, KDM5C, SLC38A5, PORCN, EBP, FTSJ1, ANKRD20A9P, CDH20, LOC100505549, ZNF157, RP2, TIMP1, MIR222, ZNF674-AS1, MIR221, UXT-AS1, MIR4769, UXT, ZNF41, ZNF674,
SYN1, ZNF182, ZNF516, CDH19, LINC00442, ASB11, ACE2, CLTRN, GRPR, LOC100505474, MOCOS, MIR548AV, MPHOSPH8, CTPS2, REPS2, NHS, DCAF8L1, MAGEB10, ZNF532, CFAP53, CXXC1, MBD1, PSPC1, TASL, MAGEB4,
MAGEB3, MAGEB2, MAGEB1, SMAD2, IQSEC2, GAGE8, GAGE12C, GAGE6, CCDC22, CACNA1F, GAGE1, GAGE4, GAGE5, GAGE13, WDR13, FOXP3, GAGE2A, GAGE12B, GAGE12H, GAGE12D, GAGE7, GAGE12J, PPP1R3F, GAGE12E, GAGE12G,
GAGE12F, GAGE12I, GAGE2D, GAGE2C, TBC1D25, GAGE2B, GAGE2E, RBM3, NRCAM, RBFA, CXXC1P1, CHST7, PARD6G-AS1, PIAS2, LMAN1, VEGFD, GRP, RAX, MIR5011, LOC339298, DSEL, ANKRD30BP2, PIGA, LDLRAD4, POLA1,
MIR4320, NR0B1, FTHL17, GK, TAB3, BMP15, NUDT11, MIR502, MIR501, MIR188, MIR362, MIR660, CCNB3, MIR500A, MIR500B, MIR532, PIM2, SLC35A2, PCSK1N, MAGIX, GATA1, ERAS, PQBP1, PLP2, GPKOW,
GLOD5, SYP, WAS, WDR45, TIMM17B, SSX1, PRICKLE3, SUV39H1, LINC-ROR, KRABD4, SLC9A7, OACYLP, ADNP2, CD99, LINC00102, CD99P1, CPLX4, ST8SIA5, RIT2, PDK3, ONECUT2, SERPINB2, HMSD, SERPINB13, SERPINB12,
SERPINB7, VPS4B, KDSR, GPM6B, SERPINB3, VCX3A, DCAF8L2, ACOT9, ANKRD26P3, SKA1, LOC390705, DYM, H2AP, USP27X, USP27X-DT, NUDT10, AKAP4, DGKK, GRIPAP1, PRAF2, OTUD5, HDAC6, CCDC120, KCND1, TFE3,
ZCCHC2, ZNF81, GAREM1, MBD2, DHRSX, ZBED1, AKAP17A, ASMT, PARD6G, ASMTL, P2RY8, SLC25A6, IL3RA, CSF2RA, MIR3690, ASMTL-AS1, CRLF2, RNF152, LOC400654, SERPINB4, BAGE, TPTE2P1, RELCH, SERPINB10, ZNF407,
KATNAL2, MIR4529, FAM47C, FAM47B, XK, DYNLT3, CYBB, PAGE4, PAGE1, PPP1R2C, NDP, MPC1L, CXorf38, MED14, ATP6AP2, MID1IP1, NFATC1, FUNDC1, PTPRM, SEC11C, ATP8B1, ATP9B, RTTN, SH3KBP1, KCNQ3,
GTPBP6, PLCXD1, LINC00685, PPP2R3B, SERPINB5, IRAK2, MIR4770, MAGEB16, RPGR, PHF8, NYX, MAOB, MAOA, MIR924HG, GPR34, DIPK2B, PRRG1, ALPK2, MAP3K15, ASB9, PHLPP1, LOC100288814, CDH7, CBLN2, ADGRG2,
FAM9A, FAM9B, CFAP47, FAM47A, TMEM47, OTC, DDX3X, LOC100132831, GPR82, LOC100505817, VCX3B, LINC01387, SHOX, RPRD1A, SERPINB8, LINC01098, USP9X, TNFRSF11A, TSPAN7, CD226, GSTT1, LOC391322, ARSH, CACNB2, OR4C11,
TLR8-AS1, TLR8, TMX3, LANCL3, DUSP21, ZNF286A, LOC389906, GPR143, ARSD, ARSL, LINC01281, LOC100505776, LINC01546, MXRA5, ZNF595, TCF4, C18orf63, TIMM21, FBXO15, CYB5A, SETBP1, CACNA1D, CTDP1, MIR651, FHOD3,
SOCS6, MIR548F5, CLCN5, EFHC2, CROCCP2, LOC400655, ANOS1, CASK, ZNF718, MRO, PIGN, LINC00305, CTIF, PRPS2, SSX6P, ZNF630, PSD3, IMPA2, BCOR, MIPEPP3, MAPK4, CCDC102B, NBPF1, LOXHD1, VCX2,
MACROD2, PRKX, DLGAP1, TBL1X, OR11H12, LOC643542, MID1, MIR548AJ2, LINC01630, MEX3C, ARSF, LOC642426, ME2, WWC3, SERPINB11
